Structure: pelvic urethra of male
Species: Mus musculus
Database: Alliance of Genome Resources curated wild-type expression
Description: The pelvic urethra of male (PLUR) (TS:23-TS:28) is part of urethra of male. Cranially joined to the bladder and caudally joined to the phallic urethra of male (TS:23-TS:27) which becomes the penile urethra (TS:28). Comprised of epithelium (subdivided into 3 layers), mesenchymal layer (subdivided into lamina propria, muscularis mucosa, submucosa (TS:25-TS:28) and also contains mesenchymal pad of male (TS:25-TS:27)), muscle layer and adventitia. Also contains vasculature and nerve of pelvic urethra of male, and neural crest derivative of pelvic urethra of male (TS:25-TS:27). Also contains ventral epithelial bud of male and male urethral gland bud (TS:24-TS:26), which become urethral gland of male pelvic urethra (TS:27), which develop from the epithelium of pelvic urethra of male. The pelvic urethra of female (TS:28) also contains a rhabdosphincter as part of the muscle layer of pelvic uretha of female. In the TS:28 male, the rhabdophincter is part of the prostatic urethra.
Identifier: EMAPA:18995
Parent terms: is a pelvic urethra; part of urethra of male; part of lower urogenital tract of male
Child terms with annotated genes: epithelium of pelvic urethra of male (207); mesenchymal layer of pelvic urethra of male (192); muscle layer of pelvic urethra of male (98); nerve of pelvic urethra of male (8); vasculature of pelvic urethra of male (19); presumptive neural crest derivative of pelvic urethra of male (15); ventral epithelial bud of male (6); verumontanum (1); male urethral gland bud (1)
Aspect: anatomical structure

Genes expressed here (237):
- Acta1: (TS27, RNA in situ)
- Acta2: (TS25, RNA in situ)
- Actg2 (actin, gamma 2, smooth muscle, enteric): (TS25, RNA in situ)
- Adgre1: (TS25, RNA in situ)
- Amhr2: (TS25, RNA in situ)
- Anapc11: (TS23, RNA in situ)
- Ankfy1: (TS23, RNA in situ)
- Anxa8: (TS27, RNA in situ)
- Atf2: (TS23, RNA in situ)
- Atf5: (TS23, RNA in situ)
- Axin2: (TS25, RNA in situ)
- Bach1 (BTB and CNC homology 1, basic leucine zipper transcription factor 1): (TS23, RNA in situ)
- Bach2: (TS23, RNA in situ)
- Baz2a: (TS25, RNA in situ); (TS25, RNA in situ) PMID:21876526
- Bmi1: (TS25, RNA in situ)
- Bmp2: (TS25, RNA in situ)
- Brca1: (TS23, RNA in situ)
- Brd2: (TS23, RNA in situ)
- Cbl: (TS23, RNA in situ)
- Cd24a: (TS25, RNA in situ); (TS28, RNA in situ)
- Cd34: (TS25, RNA in situ)
- Cd44: (TS25, RNA in situ)
- Cdh1: (TS25, RNA in situ); (TS28, RNA in situ)
- Cebpa: (TS23, RNA in situ)
- Chd4 (chromodomain helicase DNA binding protein 4): (TS23, RNA in situ)
- Cnot7: (TS23, RNA in situ)
- Cops4 (COP9 signalosome subunit 4): (TS23, RNA in situ)
- Cops6: (TS23, RNA in situ)
- Cpsf4: (TS23, RNA in situ)
- Crabp1: (TS25, RNA in situ)
- Crip2: (TS23, RNA in situ)
- Cttn (cortactin): (TS23, RNA in situ)
- Ddr2: (TS25, RNA in situ)
- Deaf1: (TS23, RNA in situ)
- Dnmt1: (TS25, RNA in situ); (TS23, RNA in situ); 3 more
- Dnmt3a: (TS27, RNA in situ); (TS26, RNA in situ); 3 more
- Dnmt3b: (TS28, RNA in situ); (TS25, RNA in situ); 3 more
- Dpf2: (TS23, RNA in situ)
- Dsg2: (TS23, RNA in situ)
- E4f1: (TS23, RNA in situ)
- Eaf2: (TS25, RNA in situ)
- Ebf3: (TS25, RNA in situ)
- Ecrg4: (TS27, RNA in situ)
- Elf2: (TS23, RNA in situ)
- Elf3: (TS25, RNA in situ); (TS23, RNA in situ)
- Elf4: (TS23, RNA in situ)
- Ephb1: (TS25, RNA in situ)
- Esr1: (TS24, RNA in situ) PMID:10330493
- Esrrg: (TS25, RNA in situ); (TS25, RNA in situ) PMID:21876526; 1 more
- Ets1: (TS25, RNA in situ)
- Etv1: (TS25, RNA in situ)
- Fgf10: (TS25, RNA in situ)
- Fgf9: (TS25, RNA in situ)
- Fhl2: (TS23, RNA in situ)
- Foxf1: (TS25, RNA in situ)
- Foxk2: (TS23, RNA in situ)
- Frzb: (TS25, RNA in situ)
- Fzd7: (TS25, RNA in situ)
- Gata2: (TS23, RNA in situ); (TS25, RNA in situ)
- Gata3 (GATA binding protein 3): (TS23, RNA in situ)
- Grhl2: (TS25, RNA in situ)
- Gtf3a: (TS23, RNA in situ)
- Hoxb13: (TS23, RNA in situ)
- Hoxc8: (TS23, RNA in situ)
- Hoxd10: (TS23, RNA in situ)
- Hoxd3: (TS23, RNA in situ)
- Hs6st1: (TS26, RT-PCR) PMID:20410206
- Hs6st2: (TS26, RT-PCR) PMID:20410206
- Hs6st3: (TS26, RT-PCR) PMID:20410206
- Id1: (TS23, RNA in situ)
- Id2 (inhibitor of DNA binding 2): (TS23, RNA in situ)
- Id4: (TS23, RNA in situ)
- Ilf3: (TS25, RNA in situ)
- Ing4 (inhibitor of growth family, member 4): (TS23, RNA in situ)
- Isl1: (TS23, RNA in situ)
- Itga3: (TS25, RNA in situ)
- Itga4 (integrin alpha 4): (TS25, RNA in situ)
- Itga6: (TS25, RNA in situ)
- Jag1: (TS25, RNA in situ)
- Kdm1a (lysine (K)-specific demethylase 1A): (TS25, RNA in situ); (TS28, RNA in situ); 4 more
- Kdm4b: (TS23, RNA in situ)
- Kdr: (TS25, RNA in situ)
- Kif1a (kinesin family member 1A): (TS23, RNA in situ)
- Kit: (TS25, RNA in situ)
- Klf17: (TS23, RNA in situ)
- Klf7: (TS23, RNA in situ)
- Klhl9: (TS23, RNA in situ)
- Kremen1: (TS25, RNA in situ)
- Krt14: (TS25, RNA in situ)
- Krt20: (TS25, RNA in situ)
- Krt7: (TS25, RNA in situ)
- Lcor: (TS23, RNA in situ)
- Ldb1: (TS23, RNA in situ)
- Ldb3: (TS27, RNA in situ)
- Lef1: (TS28, RNA in situ); (TS25, RNA in situ)
- Lhx4: (TS23, RNA in situ)
- Limk1: (TS23, RNA in situ)
- Lims2: (TS23, RNA in situ)
- Lrp5: (TS25, RNA in situ); (TS28, RNA in situ)
- Lztr1: (TS23, RNA in situ)
- Mbd2: (TS26, RNA in situ); (TS24, RNA in situ); 3 more
- Meis1 (Meis homeobox 1): (TS23, RNA in situ)
- Mif: (TS25, RNA in situ)
- Mnt: (TS23, RNA in situ)
- Mpnd: (TS23, RNA in situ)
- Mrps17: (TS23, RNA in situ)
- Msx1: (TS25, RNA in situ)
- Muc15: (TS23, RNA in situ)
- Myc: (TS23, RNA in situ)
- Myl9: (TS23, RNA in situ)
- Naip2: (TS23, RNA in situ)
- Ndrg2: (TS23, RNA in situ)
- Ndrg4: (TS23, RNA in situ)
- Nfib: (TS23, RNA in situ)
- Nfkb1 (nuclear factor of kappa light polypeptide gene enhancer in B cells 1, p105): (TS23, RNA in situ)
- Nkx3-1: (TS26, RNA in situ); (TS25, RNA in situ)
- Nr1d1: (TS23, RNA in situ)
- Nr2c1: (TS23, RNA in situ)
- Nr3c1: (TS23, RNA in situ)
- Otp: (TS23, RNA in situ)
- Pbrm1: (TS23, RNA in situ)
- Pcgf3: (TS23, RNA in situ)
- Pdgfrb: (TS25, RNA in situ)
- Peg3: (TS23, RNA in situ)
- Pelo: (TS25, RNA in situ)
- Phf1: (TS23, RNA in situ)
- Pias1: (TS23, RNA in situ)
- Pitx2: (TS23, RNA in situ)
- Pknox1: (TS23, RNA in situ)
- Plekhh1: (TS23, RNA in situ)
- Pou2f2: (TS23, RNA in situ)
- Ptk2 (PTK2 protein tyrosine kinase 2): (TS25, RNA in situ)
- Pxn: (TS23, RNA in situ)
- Rac1: (TS25, RNA in situ)
- Rgs5: (TS25, RNA in situ)
- Rlf: (TS23, RNA in situ)
- Rnf111: (TS23, RNA in situ)
- Rnf112: (TS23, RNA in situ)
- Rnf130: (TS23, RNA in situ)
- Rnf187: (TS25, RNA in situ)
- Rnf41: (TS23, RNA in situ)
- Rnf44: (TS23, RNA in situ)
- Ror1: (TS25, RNA in situ)
- Ror2: (TS25, RNA in situ)
- Rspo1: (TS25, RNA in situ)
- Rspo2: (TS25, RNA in situ)
- Rspo3: (TS25, RNA in situ)
- Rspo4: (TS28, RNA in situ); (TS25, RNA in situ)
- Rtn2: (TS23, RNA in situ)
- Rtn4: (TS23, RNA in situ)
- Rxrb: (TS23, RNA in situ)
- Rxrg: (TS23, RNA in situ)
- Satb1: (TS23, RNA in situ)
- Scmh1: (TS25, RNA in situ)
- Sfrp1: (TS26, RNA in situ) PMID:23087175
- Sfrp4: (TS26, RNA in situ) PMID:23087175
- Six1: (TS23, RNA in situ)
- Six2: (TS23, RNA in situ)
- Six4: (TS23, RNA in situ)
- Six6: (TS23, RNA in situ)
- Slc14a1: (TS23, RNA in situ)
- Snai1: (TS25, RNA in situ); (TS23, RNA in situ)
- Snai2 (snail family zinc finger 2): (TS25, RNA in situ); (TS23, RNA in situ)
- Snai3 (snail family zinc finger 3): (TS25, RNA in situ)
- Snf8 (SNF8, ESCRT-II complex subunit, homolog (S. cerevisiae)): (TS23, RNA in situ)
- Sntg2: (TS27, RNA in situ)
- Sox10: (TS25, RNA in situ)
- Sox18: (TS23, RNA in situ)
- Sprr1a (small proline-rich protein 1A): (TS25, RNA in situ); (TS28, RNA in situ)
- Sqstm1: (TS23, RNA in situ)
- Srd5a2 (steroid 5 alpha-reductase 2): (TS25, RNA in situ)
- Stat5a: (TS23, RNA in situ)
- Stat5b: (TS23, RNA in situ)
- Sulf1: (TS25, RT-PCR) PMID:20410206; (TS24, RT-PCR) PMID:20410206; 1 more
- Sulf2: (TS26, RT-PCR) PMID:20410206
- Tacc2: (TS23, RNA in situ)
- Tbx4: (TS23, RNA in situ)
- Tbx5: (TS23, RNA in situ)
- Tcf20: (TS23, RNA in situ)
- Tcf3: (TS23, RNA in situ)
- Tcf7: (TS23, RNA in situ)
- Tead1: (TS23, RNA in situ)
- Tfap2c: (TS23, RNA in situ)
- Tfe3: (TS23, RNA in situ)
- Thap7: (TS23, RNA in situ)
- Tjp2: (TS27, RNA in situ)
- Tmprss2: (TS25, RNA in situ)
- Tnnc2: (TS27, RNA in situ)
- Tnnt3: (TS27, RNA in situ)
- Trim3: (TS23, RNA in situ)
- Trim35: (TS23, RNA in situ)
- Trim68 (tripartite motif-containing 68): (TS23, RNA in situ)
- Tspan12: (TS23, RNA in situ)
- Twist1: (TS25, RNA in situ) PMID:21876526; (TS25, RNA in situ)
- Twist2: (TS24, RNA in situ); (TS25, RNA in situ)
- Uhrf2: (TS23, RNA in situ)
- Upk1b: (TS25, RNA in situ)
- Upk3a: (TS25, RNA in situ)
- Upk3bl: (TS23, RNA in situ)
- Usf1: (TS23, RNA in situ)
- Vps26b: (TS23, RNA in situ)
- Wdfy2: (TS23, RNA in situ)
- Wdr77: (TS25, RNA in situ)
- Wif1: (TS27, RNA in situ); (TS28, RNA in situ); 1 more
- Wnt1: (TS25, RNA in situ)
- Wnt10a: (TS28, RNA in situ); (TS25, RNA in situ) PMID:21876526; 1 more
- Wnt11: (TS28, RNA in situ); (TS28, RNA in situ) PMID:21936019; 1 more
- Wnt16: (TS28, RNA in situ); (TS25, RNA in situ)
- Wnt2: (TS25, RNA in situ); (TS28, RNA in situ)
- Wnt2b: (TS28, RNA in situ); (TS25, RNA in situ)
- Wnt3a: (TS28, RNA in situ); (TS23, RNA in situ); 2 more
- Wnt4: (TS25, RNA in situ); (TS28, RNA in situ)
- Wnt5a: (TS23, RNA in situ); (TS25, RNA in situ); 1 more
- Wnt5b: (TS25, RNA in situ); (TS28, RNA in situ)
- Wnt6: (TS28, RNA in situ); (TS25, RNA in situ)
- Wnt7b: (TS25, RNA in situ); (TS28, RNA in situ)
- Wnt9a: (TS28, RNA in situ)
- Wt1 (WT1 transcription factor): (TS25, RNA in situ)
- Xbp1: (TS23, RNA in situ)
- Zbtb16: (TS23, RNA in situ)
- Zeb2: (TS25, RNA in situ)
- Zfp1: (TS23, RNA in situ)
- Zfp217: (TS23, RNA in situ)
- Zfp27: (TS23, RNA in situ)
- Zfp276: (TS23, RNA in situ)
- Zfp28: (TS23, RNA in situ)
- Zfp318 (zinc finger protein 318): (TS23, RNA in situ)
- Zfp426 (zinc finger protein 426): (TS23, RNA in situ)
- Zfp467 (zinc finger protein 467): (TS23, RNA in situ)
- Zfp612: (TS23, RNA in situ)
- Zfp787: (TS23, RNA in situ)
- Zfp90: (TS23, RNA in situ)
- Zim1: (TS23, RNA in situ)
- Zmym3: (TS23, RNA in situ)
- Zmynd19: (TS23, RNA in situ)
- Znrf1: (TS23, RNA in situ)
- Zscan21: (TS23, RNA in situ)

Further genes annotated to more specific terms (59):
Rarb, Apobec2, Lmo1, Msh2, Edar, Stat6, Ldb2, Hoxd12, Gfra1, Trp63, Mycl, Ctnnb1, Myog, Tet1, Uchl1, Hdac2, Apobec3, Ptch1, Six5, Fos, Hoxd11, Myf5, Wnt10b, Lrp6, Hand1,
Tead2, Sox2, Osr1, Smug1, Atrx, Mlh1, Esrra, Lhx8, Chd2, Zbtb7b, Bmp4, Krt5, Foxa3, Ing1, Tet3, Aicda, Ing3, Rnf113a1, Mafb, Thbs3, Pms2, Klf5, Sfrp2, Etv4, Hoxc10,
Ar, Tet2, Fzd2, Sema3c, Mbd4, Krt13, Rarg, Hoxc11, Tdg
